# UM-UC-1

Organism: Homo sapiens
Source: Enrichr library DepMap WG CRISPR Screens Broad CellLines 2019
Set type: genes whose CRISPR knockout reduces the fitness of a cancer cell line
Resource: https://depmap.org/

Genes (453):
ABCB10, ABHD17A, ACACA, ACLY, ACOT12, ACTG1, ACTL7A, ACTR3, ADAT3, ADNP, AGAP2, AGO2, ALG8, ANKRD52, APC, ARF1, ARHGEF7, ARID1A, ARID2, ARMC5, ARPC2, ASF1B, ATMIN, ATP23, ATP5MG,
ATP5PB, ATP5PO, ATPAF2, B3GALT6, B3GAT3, B3GNT3, BIRC2, BOLA2, BRAT1, BRD2, BRIP1, BRMS1, BTAF1, C19orf25, C19orf67, CABP4, CAND1, CAPRIN1, CARM1, CARS2, CASC3, CBFB, CBLN1, CCDC137, CCDC144A,
CCNC, CCP110, CDC25A, CDC42SE1, CDK4, CDK8, CENPP, CEP135, CEP55, CEP68, CEPT1, CHP1, CIRSR, CIT, CIZ1, CMIP, COA3, COA5, COA6, COMMD3, COQ5, COQ7, COX10, COX11, COX16,
COX19, COX4I1, CTC1, CTDNEP1, CYB5R4, DARS2, DAXX, DAZAP1, DCPS, DDN, DDX28, DDX39A, DET1, DHX29, DHX30, DLG5, DMAC1, DNAJA1, DNAJB1, DNAJB11, DNAJB6, DNMT1, DOLPP1, DPF2, DPH1,
DPH2, DPH5, DPM1, DPM3, DROSHA, EAPP, ECSIT, EEF1E1, EFR3A, EGLN2, ELP4, EMC6, EP300, EPC2, ESPN, EXT1, EXT2, FAAP100, FAAP24, FAM120A2P, FAM219A, FAM89B, FANCE, FANCF, FANCM,
FASN, FBXO11, FBXO28, FBXW11, FDX2, FGFR2, FLII, FOSL1, FOXRED1, FRG1, GADD45GIP1, GATB, GATC, GEN1, GET4, GFM2, GGNBP2, GGT1, GNAQ, GNAT1, GOLGA6B, GOLGA6L10, GPAT2, GPATCH1, GPHRA,
GRHL2, GRK2, GTPBP10, GUCA2A, H2AC14, H2AC18, H2BC15, H2BC18, H2BC21, HAT1, HDHD5, HEATR3, HNRNPCL1, HNRNPUL2, HSPA13, IBA57, IER3, IER3IP1, IGF1R, IGSF3, ILK, INO80B, IRF2, IRF2BP2, IRS2,
ITGB1, JAG1, KBTBD2, KCNG1, KCNH3, KCNK4, KCTD10, KHDC4, KHSRP, KIF15, KIF18B, KIF20B, KIF22, KIF2C, KLF10, KLF16, KLF5, KLHDC8A, KRAS, KRT17, KRT6A, KRTAP5-9, KXD1, LCMT1, LEMD2,
LEMD3, LIG3, LIMS1, LIN54, LSM1, LST1, MAD2L1BP, MAEA, MALSU1, MAP1LC3B, MAP3K11, MAPRE1, MARCHF9, MARK2, MCRS1, MDC1, MED16, MED23, MED24, MED25, MED31, METTL23, MEX3A, MGAT1, MINDY1,
MINDY2, MMAB, MON2, MPHOSPH8, MPRIP, MPV17L, MRM3, MRPL1, MRPL22, MRPL23, MRPL24, MRPL37, MRPL44, MRPL46, MRPL47, MRPL48, MRPS2, MRPS28, MRPS30, MS4A8, MT2A, MTG1, MTRF1L, MYO9B, NAA40,
NBPF6, NCOA5, NDST1, NDUFA10, NDUFA9, NDUFAF1, NDUFAF4, NDUFAF5, NDUFAF6, NDUFAF7, NDUFB3, NDUFB7, NDUFB9, NDUFC1, NDUFC2, NDUFS1, NDUFS3, NDUFS8, NDUFV1, NDUFV2, NEK6, NIPBL, NOA1, NPC1, NPIPA5,
NPIPB6, NSUN4, NUBPL, NUP37, OGFOD1, OPA1, OR2A1, OR4N2, OST4, OTX1, OXSM, PA2G4, PABIR1, PAGR1, PAK2, PALB2, PAXIP1, PCED1B, PDCD6IP, PDXDC1, PEF1, PIGO, PIGS, PIK3CA, PITRM1,
PMM2, POLG, POTEI, PPIAL4D, PPP6R3, PRAMEF5, PRODH, PSAT1, PTCD1, PTDSS1, PTMA, PXN, PYURF, RAB13, RAB18, RAB21, RAB4A, RAB7A, RAD1, RAD54L2, RANBP1, RANBP3, RASA4, RBM18, RBM33,
RBM4, RELA, RER1, REXO2, RHEB, RMI2, RMND1, RMND5A, RNASEH2A, RNASEH2B, RNF123, RNF31, RPL26L1, RPS10, RPUSD3, RPUSD4, RRAGA, RRAGC, SCAF11, SCGB1D1, SCNM1, SCO1, SCYL1, SDF2L1, SERF2,
SETX, SLC1A5, SLC25A22, SLC35A3, SLC35B2, SLC39A10, SLC4A5, SLC71A2, SNRPB2, SOX7, SPAG5, SPDYE1, SREK1, SRSF9, SSB, STN1, STRA13, STT3B, STX4, STXBP3, SUPT3H, SYVN1, TADA1, TAF6L, TASOR2,
TBC1D28, TEAD1, TEAD3, TEKT2, TFAP4, TFB1M, TGFBRAP1, TIGD1, TIMMDC1, TIPRL, TM7SF2, TM9SF2, TMEM127, TMEM165, TMEM167A, TMEM41B, TNPO1, TP63, TPBGL, TRA2A, TRAF2, TREML2, TRIM28, TRIP13, TRIT1,
TRMT61A, TRPV2, TRUB2, TSC1, TSC2, TSC22D2, TSLIG1, TSR3, TUBB4B, TUBD1, TVP23C, UBE2C, UBE2T, UBE2Z, UCHL5, UGCG, UQCR10, USE1, USP17L5, USP19, UXS1, VPS36, VPS39, VPS45, VPS4A,
VPS4B, VPS54, VTA1, WARS2, WASHC2C, WASHC3, WASHC4, WASHC5, WDR48, WDR83, WRN, WWP2, WWTR1, XPOT, XRCC1, XYLT2, YBEY, YJEFN3, YPEL1, ZC3H10, ZC3HC1, ZFP36L1, ZNF506, ZNF511, ZNF638,
ZNF658, ZNRD2, ZZZ3
